Organism: Homo sapiens
Source: Harmonizome dataset CTD Gene-Chemical Interactions
Set type: chemical
Association: gene-chemical associations by manual literature curation
Measurement: association by literature curation

Genes (231):
ACO2, ACTB, ACTG2, ACTR1A, ACTR3, AHCY, AHR, AKAP8, AKR1A1, AKR7A2, ALB, ALDOA, ALDOC, APOA4, AR, ATP5F1A, ATP5F1B, ATP5PD, ATP5PF, ATP6V1A, ATP6V1B2, AVP, BASP1, BAX, BCL2,
BDNF, BTF3, BTF3L4, CACYBP, CALR, CAMK2A, CAPRIN1, CAPZA1, CAPZA2, CAPZB, CASP3, CASP8, CASP9, CAT, CCS, CCT2, CCT3, CCT4, CCT5, CCT8, CD86, CFL1, CKB, CNN3, CORO1A,
CRK, CRMP1, CSDE1, CSK, CXCL8, CYP17A1, CYP1A1, DCTN2, DDX1, DDX3X, DIO1, DNM1, DPYSL2, DPYSL3, DPYSL5, DYNC1I2, EEF1A1, EEF2, EGFR, EIF4A1, EIF4A3, EIF4B, ENO1, ENO2, ERP29,
EZR, FABP5, FABP7, FUBP1, GABRA2, GAD1, GAP43, GAPDH, GDI1, GFAP, GLRX3, GLUD1, GLUL, GNB1, GOT1, GPD2, GRPEL1, GSR, GSTO1, GSTP1, HDGFL3, HNRNPA1, HNRNPA2B1, HNRNPA3, HNRNPAB,
HNRNPC, HNRNPH1, HNRNPH2, HNRNPK, HSP90B1, HSPA4, HSPA5, HSPA8, HSPA9, HSPD1, HSPH1, HYOU1, ICAM1, IDH1, IK, IL4, IL6, IMPDH2, IVD, IYD, JPT1, KLC2, KRT10, LAP3, LASP1,
LHB, LMNB1, LRPAP1, LYPLA2, MAPK1, MAPK3, MAPRE1, MAPT, MARCKS, MDH1, MSN, MYEF2, NDUFS1, NDUFV2, NEFL, NEFM, NONO, NR1I2, NR1I3, NSF, OLA1, P4HB, PA2G4, PCBP2, PCK1,
PDHB, PDIA3, PDIA4, PEBP1, PFN1, PGK1, PHGDH, PITPNB, PKM, POLR2E, PPA2, PPIA, PPID, PPIE, PPP1R7, PPP2R1A, PRDX2, PRDX4, PRKCA, PRKCE, PRKCZ, PSMA1, PSMA3, PSMB1, PSMB7,
PSMC3, PSMD1, PSMD11, PSMD7, PSMD8, PSME2, PTPN11, RBM8A, RPLP0, RPLP2, RPSA, SEC23A, SEPTIN11, SEPTIN3, SEPTIN5, SERPINA7, SH3BGRL, SLC18A2, SLC32A1, SLC6A3, SNAP29, SNCA, SOD2, SRSF7, STIP1,
STMN1, STOML2, SYP, TALDO1, THOP1, THRA, THRB, TKT, TMOD2, TPI1, TPM1, TPM3, TTR, TUBA1B, TUBA1C, TUBB2A, TUBB3, TUFM, TXNIP, TXNL1, TXNRD2, UBQLN1, UCHL1, UQCRC2, USP14,
VCP, VIM, YWHAB, YWHAE, YWHAG, YWHAZ

Gene list: pentabromodiphenyl ether
Link: http://ctdbase.org/detail.go?type=chem&acc=C086401
